esketamine
Rattus norvegicus, DrugCentral

Targets (7):
- Grin2c (glutamate ionotropic receptor NMDA type subunit 2C): antagonist; pKi 6.161; ion channel
- Grin2a (glutamate ionotropic receptor NMDA type subunit 2A): antagonist; pKi 6.161; ion channel
- Grin3a (glutamate ionotropic receptor NMDA type subunit 3A): antagonist; pKi 6.161; ion channel
- Grin3b (glutamate ionotropic receptor NMDA type subunit 3B): antagonist; pKi 6.161; ion channel
- Grin2b (glutamate ionotropic receptor NMDA type subunit 2B): antagonist; pKi 6.161; ion channel
- Grin2d (glutamate ionotropic receptor NMDA type subunit 2D): antagonist; pKi 6.161; ion channel
- Grin1 (glutamate ionotropic receptor NMDA type subunit 1): antagonist; pKi 6.161; ion channel
